# glycerol-3-phosphate catabolic process

Organism: Candidozyma auris
Source: Gene Ontology annotations
Aspect: biological process
Evidence codes: IEA electronic annotation

The chemical reactions and pathways resulting in the breakdown of glycerol-3-phosphate, a phosphoric monoester of glycerol.

Genes annotated directly: acts upstream of or within, IEA (4):
- B9J08_003684
- CJI97_003759
- B9J08_003449
- CJI97_003523

Identifier: GO:0046168
Synonyms: glycerol-3-phosphate breakdown; glycerol-3-phosphate catabolism; glycerol-3-phosphate degradation
Parent terms: is a glycerol-3-phosphate metabolic process; is a organophosphate catabolic process; is a carbohydrate derivative catabolic process
